# phosphatidylcholine-retinol O-acyltransferase activity (GO:0047173)

Organism: Mus musculus
Source: miEAA, GO Annotations indirect mature

microRNAs (1):
mmu-miR-1912-3p
